Organism: Homo sapiens
Source: DisGeNET, all sources
Class: Injury or Poisoning

Score 0.1 to 0.3 (55):
ABCA2, ADARB2, BCL6, LDLRAD4, RUNX3, CENPC, COL13A1, CRYBB2, EYA4, ESRRG, ETS1, IRF2, MTAP, NFIB, PAFAH1B1, RIT2, RPGR, ST14, COL14A1, USF2, HMGA2, MAD1L1, CTDP1, LARGE1, CYP7B1,
SOX13, MAGI2, CELF2, STON1, NLGN1, KIFAP3, FBXL7, PLCB1, ASTN2, TMEFF2, GLS2, CTNNA3, EHD4, LRP1B, ELOVL2, FAM86C1P, CCDC91, STAB2, AGPAT3, SCAF4, DPP10, CAAP1, FHOD3, NAV2, TLCD4,
VWA3B, LAMA1, STON1-GTF2A1L, TMEM233, TLCD4-RWDD3

Disease: Adverse effects, not elsewhere classified
UMLS: C0869220
